Transcription factor: PcgF3 (polycomb group ring finger 3)
Species: Mus musculus
Database: TFLink, small- and large-scale evidence

Targets (947):
4930447C04Rik, 4930469K13Rik, 4930474N05Rik, 4930556J24Rik, 6430548M08Rik, Aars1, Aatf, Abca1, Abcc10, Abcg2, Abhd17b, Acot4, Acox1, Acrbp, Acsf2, Actn2, Actrt2, Adam10, Adamts6, Adgra2, Adgrv1, Adh5, Adh6a, Agbl5, Agpat5,
Agtrap, Ahcyl2, Aida, Aimp1, Ak9, Akap10, Akap11, Akip1, Aldh3a2, Alg1, Alkbh7, Alyref, Amdhd2, Anapc11, Anapc13, Ankrd12, Ankrd16, Ankrd24, Anln, Ano6, Anxa6, Ap5z1, Apba3, Apex1, Arhgap12,
Arih1, Arl2, Armc9, Arsa, Aspa, Atg13, Atg14, Atg3, Atg5, Atic, Atl2, Atosa, Atp6v0b, Atp6v0d1, Atp6v0e, Atp6v1c1, Atp6v1h, Atp8b2, Atpaf2, Atxn3, Auts2, B3galnt2, B3galt4, B3galt6, Bax,
BC024978, BC049762, Bcas2, Bcl6, Begain, Best3, Bicd1, Blm, Bloc1s1, Blvrb, Bnip3l, Bola1, Boll, Brap, Brd2, Brdt, Brme1, Brox, Bsg, Btbd18, Btbd8, Ca14, Cacna1a, Cacul1, Calcoco1,
Calr, Camk2d, Catsperg1, Cc2d1a, Cc2d1b, Ccar1, Ccdc116, Ccdc124, Ccdc13, Ccdc150, Ccdc22, Ccdc9, Ccdc91, Ccnb3, Ccnh, Ccnyl1, Cd164, Cd2bp2, Cd68, Cdca7l, Cdip1, Cdk20, Cdk4, Cdk5rap3, Cdk8,
Cdkl3, Cep162, Cep63, Cep95, Cers6, Cfap251, Cfdp1, Chaf1a, Chchd2l2, Chchd3, Chsy1, Ciart, Cib1, Cipc, Clcn6, Clcn7, Clk4, Cln3, Cmc1, Cmklr1, Cnppd1, Cnpy2, Coil, Col12a1, Commd4,
Commd6, Commd8, Commd9, Comtd1, Coprs, Cops7a, Cox18, Cpm, Crebrf, Cry1, Csdc2, Ctns, Ctsa, Ctsb, Ctsd, Ctsl, Cul3, Cul5, Cuta, Cwc25, Cyba, Cyth3, D430019H16Rik, Dazl, Dcaf13,
Dcph1, Dctn4, Ddx11, Ddx4, Deaf1, Defa24, Dennd6a, Depdc1a, Depdc1b, Depdc7, Derl1, Derl3, Dhx32, Dhx35, Dhx40, Diaph3, Dio3, Dip2b, Dixdc1, Dlg1, Dnaaf19, Dnajb11, Dnajb14, Dnajb9, Dnajc13,
Dnajc8, Dnase2a, Dohh, Dolk, Dpagt1, Dph1, Dph3, Dpp7, Dusp11, Dusp18, Dusp7, Dux, Duxf4, Dvl2, Dync1i1, Dynlt1, Dynlt2b, Dyrk1a, Dyrk1b, E030030I06Rik, E2f6, Eapp, Ece1, Echdc2, Eef1a1,
Eef1akmt3, Eef2, Eftud2, Eid1, Eif1, Eif3a, Eif3b, Eif3k, Eif4a1, Eif4a2, Eif4e, Eif4g1, Eif5a2, Eme1, Endov, Epg5, Epo, Espl1, Exoc1, Faf1, Fam117b, Fam171b, Fam178b, Fam217b, Fam241b,
Fam53c, Fanci, Fbh1, Fbxl2, Fbxo25, Fbxo33, Fbxo7, Fbxw19, Fbxw4, Fdx2, Fdxr, Fig4, Fkbp6, Flvcr2, Fmnl3, Fndc3a, Fosl2, Foxred2, Frmd4b, Gaa, Gabarap, Gad1, Gadd45b, Gadd45g, Galr3,
Galt, Gapdh, Gar1, Gas2, Gba1, Gbx2, Gcat, Gdpd1, Gdpgp1, Gga2, Gid4, Gins2, Git2, Gla, Glb1, Glyr1, Gm10715, Gm10717, Gm10718, Gm10719, Gm10720, Gm10722, Gm10800, Gm10801, Gm10837,
Gm11168, Gm17535, Gm21738, Gm28051, Gm29427, Gm42791, Gm43720, Gm9758, Gmfb, Gna15, Gnas, Gnb2, Gnpda1, Gns, Golga2, Gon7, Gorasp1, Gpat2, Gpatch3, Gpc2, Gpr176, Gpsm2, Gpx1, Grcc10, Gse1,
Gstm2, Gtf2a1, Gtf2f1, Gtf2h1, Gtf2h5, Gtf3c6, Gucy1a2, H2ac11, H2ac13, H2ac21, H2ac22, H2ac23, H2ac4, H2ac6, H2ac7, H2ac8, H2ax, H2bc18, H2bc4, H3-3a, H3c2, Harbi1, Haus3, Hdac4, Hdac5,
Hdlbp, Hectd3, Helq, Henmt1, Hepacam2, Hexa, Hist1h2ap, Hivep2, Hmgcl, Hmgcr, Hmgn2, Hmgn3, Hmox1, Hnrnpa3, Hnrnpd, Hnrnph2, Hnrnpk, Hook2, Hopx, Hormad1, Hoxa4, Hoxa7, Hoxb7, Hoxc13, Hoxd1,
Hoxd10, Hps1, Hps3, Hps5, Hsd11b1, Hsd17b13, Hsd17b2, Hsf5, Hspa8, Hspa9, Hspbap1, Icos, Idh2, Idua, Ier2, Ift46, Igf2r, Igfbp4, Ighv1-67, Il1r2, Il3ra, Ilf3, Imp4, Insig1, Insm2,
Ints6, Intu, Ip6k1, Irak3, Irf9, Irs2, Isl1, Itln1, Kat5, Kbtbd6, Kcnd3, Kdm3a, Kdm4c, Kdm6a, Khdrbs1, Khsrp, Klc4, Klf2, Klhl22, Klhl28, Kmt5c, Krt9, Krtcap3, Lactb2, Lamp1,
Lamtor1, Lamtor5, Laptm4a, Laptm4b, Lcp2, Lhfpl2, Lipe, Lmtk3, Lmx1a, Lnpk, Lrrc27, Lrrc8d, Lrrc9, Lsm1, Lypd1, Lztfl1, Mafg, Magt1, Map3k12, Map4k1, Mapk6, Mapk8, Mapre1, Mapre2, Marchf8,
Matr3, Mbd5, Mbtd1, Mccc2, Mcm2, Mcoln1, Med13, Med28, Med31, Megf9, Mei1, Meioc, Meiosin, Mepce, Metap1d, Mettl1, Mfsd1, Mfsd11, Mgam, Micu1, Micu2, Mid1, Mief2, Mien1, Mks1,
Mlf1, Mlx, Mms19, Mob1b, Morc2a, Morn5, Mov10l1, Mrpl2, Mrpl27, Mrpl36, Mrpl54, Mrps18c, Mrps9, Msh5, Mt-Cyb, Mtarc2, Mtch1, Mtch2, Mtco1, Mtco2, Mtdh, Mterf3, Mthfr, Mtnd1, Mtnd2,
Mtnd5, Mtnd6, Mttp, Mul1, Mydgf, Myl12a, Myo9a, Naglu, Nagpa, Napa, Nat10, Natd1, Naxe, Ncapg2, Ndel1, Ndufa7, Ndufa8, Net1, Neurl2, Neurog1, Nfat5, Nme6, Nop2, Npl, Nptn,
Nptx1, Nr5a1, Nrdc, Nrip3, Nrxn1, Nsmce2, Nsun2, Nuak2, Nucleolin, Nudcd3, Nudt9, Nup188, Nup50, Nup54, Nup85, Oas1b, Oasl1, Odad3, Odad4, Ogdhl, Ogfod2, Or11m3, Or4c119, Or6c8b, Orai2,
Orc4, Osbpl7, Osbpl8, Oser1, Osgep, Otud1, Oxnad1, P4ha2, Paip1, Paxip1, Pbx3, Pbxip1, Pcbp1, Pcm1, Pcx, Pdcd2l, Pdcd6ip, Pelp1, Pepd, Pfkfb2, Phc2, Phc3, Phf20, Pias4, Pigp,
Pip4k2c, Pip4p1, Pitx2, Piwil2, Pla2g12a, Plbd2, Plcg2, Plekhg4, Pmm2, Podxl2, Poldip3, Poln, Por, Pou2f1, Pou6f1, Ppcs, Ppm1a, Ppp1r3b, Pradc1, Prelid1, Prelid3a, Prex1, Prkacb, Prkar2a, Prkcsh,
Prl2c3, Prmt3, Prmt9, Prpf3, Prpf39, Prr19, Prr23a2, Prrc2c, Psmd12, Psmd9, Psme3ip1, Pstpip2, Ptbp1, Ptp4a1, Ptpdc1, Ptprs, Pxt1, Pycr2, Qtrt1, Rab11fip1, Rab21, Rab24, Rab3gap1, Rab3gap2, Rab3il1,
Rab5a, Rabep1, Rabl2, Rabl6, Rad50, Rad51b, Rad9a, Ralb, Ralgapb, Rap1gds1, Rasa2, Rasgrf2, Rbbp6, Rbbp8, Rbm19, Rbm46, Rcan1, Rcbtb1, Rcc1, Rcn2, Rdh5, Rec114, Relb, Repin1, Retreg2,
Rfesd, Rhpn1, Rmc1, Rmi1, Rmnd1, Rnasek, Rnf121, Rnf130, Rnf212, Rnf227, Rnft2, Rpa1, Rpl13a, Rpl19, Rpl23, Rpl26, Rpl3, Rpp38, Rprd2, Rps11, Rps2, Rps20, Rps23, Rps24, Rps28,
Rpusd4, Rragb, Rragc, Rrn3, Rspry1, Rtcb, Rusc1, Sae1, Sap25, Satb2, Sc5d, Scamp3, Scn5a, Scyl3, Sde2, Sdf2l1, Sdf4, Sec11c, Sec23ip, Sec62, Selenoh, Selplg, Sema4b, Senp8, Septin2,
Serac1, Serf1, Serf2, Sf3b1, Sfi1, Sgo1, Sgsm1, Sgta, Shmt1, Shpk, Sigmar1, Sike1, Sir2l1, Skint11, Slc12a6, Slc12a7, Slc20a1, Slc24a4, Slc25a21, Slc25a31, Slc25a32, Slc25a33, Slc26a2, Slc33a1, Slc35a5,
Slc35b1, Slc35e3, Slc35f6, Slc35g2, Slc36a1, Slc37a3, Slc38a7, Slc39a14, Slc3a2, Slc49a4, Slc4a5, Slc51a, Slc6a20a, Slc9a1, Slc9a2, Slf2, Slmap, Smap1, Smarcc1, Smc3, Smchd1, Smim23, Smndc1, Smyd4, Snrpa,
Snx32, Socs2, Sox7, Spata16, Spata22, Spata31e2, Spcs2, Spin1, Spns1, Spop, Sppl3, Spring1, Spryd4, Srd5a1, Srebf1, Srsf2, Srsf3, Srsf7, Ssbp4, St13, St6galnac3, St8sia1, Stag3, Stat3, Stk25,
Stk31, Stk4, Stmn1, Stpg2, Stt3b, Stx6, Sub1, Sumf1, Supt16, Supv3l1, Swi5, Syce1, Syngr1, Syngr4, Synrg, Syt6, Taf1c, Tasp1, Tbc1d13, Tbc1d15, Tbc1d20, Tbc1d5, Tbccd1, Tbck, Tbkbp1,
Tcam1, Tdg, Tdrd1, Tdrkh, Tef, Ten1, Tex10, Tex101, Tex12, Tex14, Tfap2c, Tff3, Tgfa, Thoc3, Thrap3, Thumpd2, Tle6, Tmbim4, Tmc6, Tmcc1, Tmed10, Tmed2, Tmeff2, Tmem108, Tmem126b,
Tmem131, Tmem143, Tmem19, Tmem53, Tmem80, Tmppe, Tnfaip3, Tnfrsf8, Tnpo2, Tnrc6c, Togaram1, Top1, Top6bl, Tor1aip2, Tpp1, Trappc8, Trim25, Trim37, Trim44, Trip6, Trmt10a, Trp53inp1, Trpm7, Trpm8, Trpv2,
Tsc1, Tsen2, Tssk3, Ttc14, Ttc21a, Ttc3, Ttc39d, Tti2, Ttk, Tubb5, Tyms, Ubap2, Ubap2l, Ubb, Ube2b, Ube2q1, Ube4b, Ubn1, Ubr4, Ubtd1, Ubxn1, Ubxn4, Uchl1, Ugp2, Uhrf1,
Ulbp1, Uqcc2, Uqcc6, Urgcp, Urod, Usp28, Usp30, Usp31, Utp18, Uvrag, Vac14, Vapa, Vdac2, Vgf, Vma22, Vps11, Vps16, Vps26a, Vps26c, Vps33a, Vps37b, Vps50, Vps8, Washc2, Washc5,
Wbp2, Wdfy1, Wdr19, Wdr62, Wdr81, Wee1, Whrn, Wnt5a, Wwp2, Xndc1, Xntrpc, Xpa, Xpnpep3, Xrra1, Ybx2, Ythdf1, Zan, Zbtb24, Zbtb32, Zbtb37, Zbtb40, Zc3h10, Zc3h4, Zcwpw1, Zfp207,
Zfp280d, Zfp292, Zfp318, Zfp334, Zfp385b, Zfp386, Zfp507, Zfp57, Zfp64, Zfp747l1, Zfp786, Zfp871, Zfp988, Zfp990, Zfp998, Zfyve16, Zfyve26, Zmiz1, Zmym6, Zmynd12, Zpbp2, Zzz3
